PLK4 (polo like kinase 4)
Homo sapiens, KEA3, mentha library

Content: binding partners from mentha

Interacting proteins (63):
PTDSS1, CEP350, MTUS2, CEP85, ARR3, PLK1, RBFOX1, CSPP1, MIB1, DNAJB13, SYNPO2, SASS6, CPAP, PCNT, OFD1, CHD3, MAD1L1, CEP131, DRC4, KIF2A, USP54, PLOD1, SPAG5, LZTS2, KIAA1671,
NEDD1, CEP76, TENT5B, CCT6A, TRIM54, CDK5RAP2, TENT5C, CEP63, BTRC, PNPLA8, TTK, SFN, MYCBP2, DUSP23, CCDC15, ELOA, SDF4, ALMS1, RBFOX2, TAX1BP3, CCT2, FBXW11, MAGED1, CEP250, ZBTB39,
SACK1H, CEP128, TFIP11, DOCK7, STIL, ENTR1, CEP192, OSBPL3, ATP9A, FBXW5, CEP152, PLK4, SPICE1
